GOMF_PROTEIN_TRANSPORTER_ACTIVITY
Mus musculus, MSigDB 2026.2.Mm, GO molecular function

protein transporter activity

Exact source: GO:0140318

Members (29):
Abca1, Ank3, Bloc1s3, Gga3, Git1, Grip1, Igf1r, Lrp2, Pex1, Pex13, Pex14, Pex6, Pick1, Sec61a1, Sec61a2, Sec61g, Sec62, Sorl1, Timm17a, Timm17b, Timm22, Timm23, Timm29, Tmed10, Tomm20,
Tomm22, Tomm40, Tomm40l, Tomm70a
